Organism: Homo sapiens
Source: miEAA, GO Annotations indirect mature

microRNAs (85):
hsa-miR-218-1-3p hsa-miR-3679-3p hsa-miR-506-3p hsa-miR-4722-5p hsa-miR-10b-5p hsa-miR-6069 hsa-miR-3127-3p hsa-miR-519d-5p hsa-miR-4768-3p hsa-miR-4644 hsa-miR-30b-5p hsa-miR-218-5p hsa-miR-1256 hsa-miR-328-3p hsa-miR-7112-5p hsa-miR-615-3p hsa-miR-5010-5p hsa-miR-1343-5p hsa-miR-5698 hsa-miR-519e-5p hsa-miR-939-5p hsa-miR-664a-5p hsa-miR-16-5p hsa-miR-4665-5p hsa-miR-185-5p
hsa-miR-320d hsa-miR-3613-3p hsa-miR-198 hsa-miR-4723-5p hsa-miR-6826-3p hsa-miR-205-3p hsa-miR-561-3p hsa-miR-4257 hsa-miR-4794 hsa-miR-10a-5p hsa-miR-8085 hsa-miR-19b-3p hsa-miR-17-5p hsa-miR-320c hsa-miR-1275 hsa-miR-3175 hsa-miR-34a-5p hsa-miR-93-5p hsa-miR-4525 hsa-miR-6731-5p hsa-miR-4429 hsa-miR-515-5p hsa-miR-769-3p hsa-miR-6796-3p hsa-miR-30d-5p
hsa-miR-6870-5p hsa-miR-124-3p hsa-miR-625-5p hsa-miR-30a-5p hsa-miR-5011-3p hsa-miR-30c-5p hsa-miR-6756-3p hsa-miR-874-5p hsa-miR-7111-5p hsa-miR-320e hsa-miR-3714 hsa-miR-3150a-3p hsa-miR-93-3p hsa-miR-6763-5p hsa-miR-181b-5p hsa-let-7c-5p hsa-let-7b-5p hsa-miR-192-5p hsa-miR-6847-5p hsa-miR-98-5p hsa-miR-30e-5p hsa-miR-326 hsa-miR-5695 hsa-miR-4327 hsa-miR-193b-3p
hsa-miR-6825-5p hsa-miR-4306 hsa-miR-6721-5p hsa-miR-320b hsa-miR-484 hsa-miR-6089 hsa-miR-485-5p hsa-miR-1226-3p hsa-miR-320a-3p hsa-miR-3910

microRNA set: regulation of cholesterol biosynthetic process (GO:0045540)
